Compound: PD185357
Species: Homo sapiens
Database: Probes & Drugs

Targets (4):
- MMP2 (matrix metallopeptidase 2): biochemical pActivity 4.19
- MMP14 (matrix metallopeptidase 14): biochemical pActivity 4.1
- MMP7 (matrix metallopeptidase 7): biochemical pActivity 4.82
- MMP9 (matrix metallopeptidase 9): biochemical pActivity 4.66
